midbrain dopaminergic neuron differentiation
Bos taurus, Gene Ontology annotations

The process in which a relatively unspecialized cell acquires the specialized features of a midbrain dopaminergic neuron.

Identifier: GO:1904948
Synonyms: DA neurogenesis from midbrain floor plate; mDA neuron differentiation; midbrain DA neurogenesis; midbrain dopaminergic neuron production
Parent terms: is a central nervous system neuron differentiation; is a dopaminergic neuron differentiation; part of midbrain development
Aspect: biological process
Evidence codes: IEA electronic annotation

Genes annotated directly: involved in, IEA (4):
RAC1, WNT1, WNT2, WNT5A
